Organism: Homo sapiens
Source: DisGeNET, all sources
Class: Neoplastic Process

Score below 0.1, mostly text-mined (28):
CD274, TP53, PDLIM7, ALK, IL9, RPSA, MAPK1, PSMD7, TP63, ARHGEF2, RABEPK, LANCL1, EBNA1BP2, SMUG1, KRT20, ARMH1, LIAT1, H3P28, ATRX, CDH1, EGFR, ERBB2, KRAS, KRT14, NPC1,
PDCD1, PIK3CA, NUTM1

Disease: Lymphoepithelial carcinoma
UMLS: C0334254
